Organism: Homo sapiens
Source: miEAA, NPInter mature

microRNAs (1):
- hsa-miR-125b-5p

microRNA set: PTGES
